microRNA set: CBFA2T3
Species: Homo sapiens
Database: miEAA, miRTarBase mature

microRNAs (11):
- hsa-miR-4709-3p
- hsa-miR-15b-5p
- hsa-miR-937-3p
- hsa-miR-4768-3p
- hsa-miR-15b-3p
- hsa-miR-195-5p
- hsa-miR-6755-3p
- hsa-miR-15a-5p
- hsa-miR-4635
- hsa-miR-4433a-3p
- hsa-miR-16-5p
